Organism: Saccharomyces cerevisiae
Source: YeastEnrichr library KEGG 2019
Set type: genes taking part in a curated pathway

Genes (39):
- MRP1 (mitochondrial 37S ribosomal protein mS43 MRP1)
- PEX13 (peroxin PEX13)
- CAT2 (carnitine O-acetyltransferase CAT2)
- PEX12 (ubiquitin-protein ligase peroxin 12)
- POT1 (acetyl-CoA C-acyltransferase)
- PEX7 (Pex7p)
- NPY1 (NAD(+) diphosphatase)
- SOD1 (superoxide dismutase SOD1)
- PEX3 (Pex3p)
- PXA1 (ATP-binding cassette long-chain fatty acid transporter PXA1)
- PEX6 (AAA family ATPase peroxin 6)
- FAA3 (long-chain fatty acid-CoA ligase FAA3)
- ERG12 (mevalonate kinase)
- YAT1 (carnitine O-acetyltransferase YAT1)
- FAA2 (medium-chain fatty acid-CoA ligase FAA2)
- IDP1 (isocitrate dehydrogenase (NADP(+)) IDP1)
- CTT1 (catalase T)
- PEX2 (ubiquitin-protein ligase peroxin 2)
- ECI1 (dodecenoyl-CoA isomerase)
- FAA4 (long-chain fatty acid-CoA ligase FAA4)
- PEX1 (AAA family ATPase peroxin 1)
- IDP3 (isocitrate dehydrogenase (NADP(+)) IDP3)
- CTA1 (catalase A)
- PXA2 (ATP-binding cassette long-chain fatty acid transporter PXA2)
- AGX1 (alanine--glyoxylate transaminase)
- DCI1 (putative dodecenoyl-CoA isomerase DCI1)
- SYM1 (ethanol metabolism protein)
- PEX10 (ubiquitin-protein ligase peroxin 10)
- PEX14 (Pex14p)
- PEX5 (Pex5p)
- IDP2 (isocitrate dehydrogenase (NADP(+)) IDP2)
- YAT2 (carnitine O-acetyltransferase YAT2)
- SOD2 (superoxide dismutase SOD2)
- PEX19 (Pex19p)
- POX1 (acyl-CoA oxidase)
- SPS19 (2,4-dienoyl-CoA reductase (NADPH))
- PXP1 (putative indolepyruvate decarboxylase family protein)
- FAA1 (long-chain fatty acid-CoA ligase FAA1)
- RSM26 (mitochondrial 37S ribosomal protein mS42 RSM26)

Gene list: Peroxisome
